interleukin-27 receptor binding
Rattus norvegicus, Gene Ontology annotations

Binding to an interleukin-27 receptor.

Identifier: GO:0045523
Parent terms: is a cytokine receptor binding
Aspect: molecular function
Evidence codes: IBA biological aspect of ancestor; IEA electronic annotation; ISO sequence orthology

Genes annotated directly (2):
- Ebi3 (Epstein-Barr virus induced 3): enables, IBA; IEA; ISO
- Il27 (interleukin 27): enables, IEA; IBA; ISO
